# cytoplasmic vesicle lumen

Organism: Xenopus laevis
Source: Gene Ontology annotations
Aspect: cellular component
Evidence codes: IEA electronic annotation

The volume enclosed by a cytoplasmic vesicle.

Genes annotated directly (3):
- ada.S (adenosine deaminase S homeolog): located in, IEA
- faslg.S (Fas ligand S homeolog): located in, IEA
- faslg.L (Fas ligand L homeolog): located in, IEA

Further genes annotated to more specific terms (2):
- dbh.S (dopamine beta-hydroxylase (dopamine beta-monooxygenase) S homeolog)
- pcsk1.S (proprotein convertase subtilisin/kexin type 1 S homeolog)

Identifier: GO:0060205
Parent terms: is a vesicle lumen; is a intracellular organelle lumen; part of cytoplasmic vesicle
Child terms with annotated genes: secretory granule lumen (2)
